# termination of RNA polymerase II transcription

Organism: Rattus norvegicus
Source: Gene Ontology annotations
Aspect: biological process
Evidence codes: IBA biological aspect of ancestor; IEA electronic annotation; ISO sequence orthology

A transcription termination process that completes the production of a primary RNA polymerase II transcript.

Genes annotated directly (6):
- Xrn2 (5'-3' exoribonuclease 2): involved in, IEA; ISO
- Setx (senataxin): acts upstream of or within, ISO | involved in, IBA
- Ssu72 (SSU72 homolog, RNA polymerase II CTD phosphatase): involved in, IBA
- Polr2a (RNA polymerase II subunit A): involved in, IBA
- Pcf11 (PCF11 cleavage and polyadenylation factor subunit): involved in, IEA; ISO
- Maz (MYC associated zinc finger protein): involved in, IEA; ISO

Further genes annotated to more specific terms (1):
- Scaf8 (SR-related CTD-associated factor 8)

Identifier: GO:0006369
Synonyms: RNA 3'-end formation by RNA polymerase II; RNA polymerase II transcription termination; transcription termination from Pol II promoter; transcription termination from RNA polymerase II promoter
Parent terms: is a DNA-templated transcription termination; part of transcription by RNA polymerase II
Child terms with annotated genes: termination of RNA polymerase II transcription, poly(A)-coupled (2)
